Organism: Homo sapiens
Source: DisGeNET, all sources
Class: Disease or Syndrome

Score 0.1 to 0.3 (7):
CRH CRHR1 CRHR2 EGR1 MMP1 MMP13 NOS1

Score below 0.1, mostly text-mined (14):
- IGFBP1 (insulin like growth factor binding protein 1)
- BDNF (brain derived neurotrophic factor)
- ENG (endoglin)
- EPO (erythropoietin)
- GFAP (glial fibrillary acidic protein)
- NR3C1 (nuclear receptor subfamily 3 group C member 1)
- HSPD1 (heat shock protein family D (Hsp60) member 1)
- PRKCB (protein kinase C beta)
- VEGFA (vascular endothelial growth factor A)
- HSPA14 (heat shock protein family A (Hsp70) member 14)
- SESN2 (sestrin 2)
- MIR21 (microRNA 21)
- MIR373 (microRNA 373)
- MIR20B (microRNA 20b)

Disease: Fetal Hypoxia
UMLS: C0349489
